abdominal segment 9
Drosophila melanogaster, FlyBase phenotype annotations (phenotypic class, or the anatomical structure affected)

Ninth most anterior segment of the abdomen.

Identifier: FBbt:00000030
Parent terms: is a terminal segment; part of telson
Child terms with annotated genes: embryonic abdominal segment 9 (22); larval abdominal segment 9 (10); adult abdominal segment 9 (15)

Genes whose perturbation gives this phenotype (12):
- Abd-B (Abdominal B): Abd-B<M1> PMID:7918101; Abd-B<iab8-rv96> PMID:3678820
- cad (caudal): cad<2> PMID:8555109
- fs(1)M3 (female sterile (1) M3): fs(1)M3<1901> PMID:2516795
- fs(1)N (female sterile (1) Nasrat): fs(1)N<12> PMID:2516795
- Hsc70-4 (Heat shock protein 70 cognate 4): Hsc70-4<03550> (maternal effect) PMID:8978055
- ksr (kinase suppressor of ras): ksr<S-638> (germ-line clone) PMID:8521512
- Ras85D (Ras oncogene at 85D): Ras85D<e2F> PMID:8978043; Ras85D<05703> PMID:8978043
- run (runt): run<VP16.1-506.hs> PMID:9003784
- salm (spalt major): salm<1> PMID:8555109
- tor (torso): tor<1> PMID:2516795; tor<2> PMID:2516795; tor<4> PMID:9136016
- trk (trunk): trk<R153> PMID:2516795; trk<3> PMID:2516795
- tsl (torso-like): tsl<1> PMID:2516795

Further genes annotated to more specific terms (40):
alb, bcd, bi, chico, cos, dpp, dsx, E(z), egh, en, esc, exd, ftz-f1, hh, hry, insc, ix, kni, nanos, numb, odd, osk, Pc, Pcl, Pka-C1,
Poxn, psq, pum, put, Raf, rl, smo, stau, swa, thvd, tra2, tud, vas, vls, wg
